Organism: Homo sapiens
Source: ChEA3 tissue library, pancreas
Content: genes co-expressed with the factor in samples of this tissue

Co-expressed genes (300):
SFI1, GON4L, MAPKBP1, IBA57, RP11-188C12.2, CSF2RA, PCNX2, AFMID, CNR2, PPARA, GAN, ZSWIM1, INTS6, SULT1A1, SUZ12P1, USF1, PGBD4, MYO3B, ZNF652, MKRN5P, RP11-21G15.1, RP11-474L11.5, RHD, PPIAL4G, SRGAP2B,
CTD-3006G17.2, TRIM72, AICDA, KB-1980E6.2, CNDP1, MIR9-1HG, PDGFA, MARK2P8, CDKL1, GPR35, OR7E21P, TMEM239, GDPGP1, LRRC37A, TSSK4, CD3G, RAD51AP1P1, ARIH1, RP11-631M6.3, SDC3, LILRA5, GPATCH2, SCUBE1, ZNF284, SCRG1,
RP11-792A8.3, MS4A10, TTLL5, RP5-994D16.11, SYCP3, DCLRE1C, AC008686.1, H2BC26, FGF18, TBR1, OTUD4P1, RPS2P45, SLC35G3, ZNF66, RP11-93O17.2, RP11-66N5.2, OFD1P17, IMPDH1P6, CELF5, RPGRIP1, NIFKP4, BRD7P1, KLLN, RP1-296G17.3, FAM110D,
DCUN1D3, MTND1P14, EMX2, MTATP8P2, KRTAP5-4, PRAMEF17, MTND4P13, NDUFB4P2, RP11-703I16.3, MTND2P40, RPL7AP69, MYADML, RP11-638L3.4, RP11-159K7.1, GPR85, VN1R8P, PPM1N, OR7E55P, CTAGE12P, MTHFD2P1, ABC7-42418200C9.1, CDY7P, GCM1, RP11-480O10.2, LARP1BP1,
RP11-266E8.2, UBE2HP1, CTD-2299E8.1, PPP1R12BP1, AC025263.3, ALG14, RP5-964H19.2, OR2H2, LMO3, RP11-531F16.3, ZNF736P11Y, GBP1P1, SEC63P2, RPS3AP46, RP11-307L3.2, RP6-159A1.2, RP11-534I8.1, CTD-2062F14.2, RP11-350G24.2, CTD-2538A21.1, RP11-503N18.5, AC091493.1, SLC25A48, GNAQP1, RP11-382J24.2,
RP13-383K5.4, RP11-43P5.1, HMGN1P14, GPLD1, AK6P2, RP3-455H14.1, RP11-329N22.2, RP11-451G4.2, VEZF1P1, RP5-928E24.4, FARSBP1, RP11-548N1.1, SDAD1P2, HTATSF1P1, OR7E148P, RP11-1217F2.22, PSMC1P3, DNAJB5P1, CYCSP35, RPL7AP64, TSPY5P, RPS5P7, RPL22P18, WIF1, RP11-420K14.1,
CDC42SE1, MSX1, CTD-3233P19.8, RP11-104C4.6, PCDHB1, PPP1R2B, EFR3B, ZNF72BP, STAR, MYOG, FGF8, TTC39C, OR8B5P, AC004386.4, AC090453.1, FANCD2, RP11-113I24.1, KIAA1210, RAD52, KXD1, OR7E35P, DASS-23B5.1, MON1B, SYCP1, RP11-628J14.1,
RP11-472B18.1, UBE2NL, MS4A2, RP3-341D10.1, ERHP1, YWHAQP7, OPRK1, UBTFL9, RP11-114M5.1, CMB9-14B22.1, TNIP3, RP11-532L16.1, MTND5P21, IFNL3P1, SLC4A1, TPT1P12, UBTFL11, YWHAZP3, AC017078.1, ADRB1, ZNF92P2, GRM3, EYA1, CCT8P1, RP4-775C13.1,
FUCA1P1, RP4-673D20.6, AC010733.5, SHLD2P2, TPM4P1, SALL3, CT55, CCNL2P1, LYPD4, RP11-364M6.1, RPL23AP19, RPS20P35, EIF2S2P5, RP11-883G10.1, ZNF688, WNT3, RP1-34L19.1, CRB1, NPM1P14, CIBAR1P1, RP11-309P22.1, TUBB4BP7, ZBTB25, RP11-342F17.2, PPIL6,
CD47, IL5RA, HNRNPA1P47, RP11-347H15.2, RPL6P21, ZNF414, RP11-473P24.2, TPT1P11, RP11-354K4.1, AKAP17BP, TEX56P, KIAA0825, AC073055.2, RNASEH2B, ENO4, CCNDBP1, DPPA4, AC073264.10, SDHCP4, ZNF723, DLX6, KAZN, AC004938.5, MTRNR2L4, RP1-292B18.1,
SHCBP1L, RP11-494M8.1, ZNF578, SLC13A1, HMGB3P5, CFAP251, HAUS5, SVIL2P, ERVFRD-1, PAX1, SERBP1P1, FAM76A, DDX6P2, ILF2P1, ATP8A2P2, RP11-349N19.2, TMPRSS11B, NPM1P11, RHOXF2B, NT5C3AP1, ERBB4, AC074141.3, GTF2IRD2P1, ABHD18, RP11-362F19.2,
ZBTB20, ANKUB1, HNRNPA1P28, RBM17P4, CCR4, C16orf54, RP11-608O8.2, RPL7P36, ELAVL3, PITX1, RP11-358L22.2, RP4-791C19.1, BAG4, ZNF519P3, AC019097.7, AC015688.3, RP11-383G6.4, PSG2, RPL4P1, SPMIP2, RPS3AP5, LGI1, ZNF733P, RP11-129B9.1, MARVELD2

Transcription factor: RREB1 (ras responsive element binding protein 1)
